Organism: Homo sapiens
Source: CellMarker 2.0
Tissue: Undefined
Condition: Head and neck cancer

Marker genes (1):
- CD44 (CD44 molecule (IN blood group)): experiment (PMID 23152667)

Cell type: Cancer stem cell, Undefined, Head and neck cancer
Papers: Role of CD44 as a marker of cancer stem cells in head and neck cancer. Biologics : targets & therapy 2012 (PMID 23152667)
